# Visceral steatosis

Organism: Homo sapiens
Source: Enrichr library Rare Diseases AutoRIF ARCHS4 Predictions
Set type: genes associated with a disease
Resource: https://amp.pharm.mssm.edu/geneshot/

Genes (200):
A1CF, A2M, ABCD1, ABCG8, ACAA1, ACADVL, ACP2, ACSL1, ACSM5, ACSS2, ADH1B, ADH6, AFM, AGPAT2, AGT, AGXT, ALB, ALDH2, ALDH4A1, AMBP, ANG, ANGPTL3, ANPEP, AOC3, APOA5,
APOC1, APOC2, APOC3, APOC4-APOC2, APOH, ARG1, ARHGEF10L, ARHGEF11, ASGR1, ASGR2, ASL, ATRN, BCL3, BOK, C1QC, C1RL, C2, C3, C4A, C4B, C4BPA, C5, C6, C8A, C8B,
CEBPA, CEBPB, CERS2, CES1, CFB, CFI, CHMP4B, CPB2, CREG1, CTDSP1, CTSD, CTSZ, CYP27A1, CYP2C9, CYP4F2, DPYS, EPHX1, F11, F2, F5, F7, F9, FCGRT, FGA, FGB,
FGG, FGL1, FTCD, FURIN, G0S2, G6PC1, GAA, GJB1, GLUD1, GLYCTK, GPAM, GRINA, GRN, H6PD, HAO1, HGD, HGFAC, HNF4A, HNMT, HPD, HPN, HPR, HPX, HSD17B6, ICAM1,
IGF2R, IL13RA1, ISY1-RAB43, ITIH1, ITIH2, ITIH3, ITIH4, KHNYN, KNG1, LAMP1, LRP5, LSS, MAN2B1, MAPKAPK2, MAT1A, MBL2, MGAT1, MGAT4B, MLXIPL, MOGS, MST1, MST1P2, NAGLU, NINJ1, NR1H3,
NR1H4, NR1I2, NUCB1, OAF, OGFR, ORM1, ORM2, OSGIN1, OTC, P4HB, PAH, PC, PCK1, PCK2, PCYT2, PFKFB3, PLEKHO2, PLG, PNPLA2, POR, PROC, PRODH2, PSAP, RAB20, RAB5C,
RBP4, RETSAT, RP11-903H12.5, RRBP1, RXRA, SAA4, SBNO2, SDF4, SEC16B, SELENOP, SEMA4G, SEPHS2, SERPINA1, SERPINA11, SERPINA4, SERPINA7, SERPINC1, SERPIND1, SERPINF1, SERPINF2, SLC15A3, SLC22A1, SLC22A7, SLC2A2, SLC38A3,
SLC39A14, SLCO1B1, SLCO2B1, SNTB1, SPSB1, SQOR, SRC, TF, TICAM1, TMBIM1, TMEM127, TMEM37, TMEM63B, TMT1A, TNIP1, TNS3, TOM1, TRIM25, UGT1A4, UGT2B10, UGT2B7, VTN, WDR81, ZC3H12A, ZDHHC5
